Hrd1p ubiquitin ligase ERAD-L complex (GO:0000839)
Homo sapiens, miEAA, GO Annotations indirect mature

microRNAs (73):
hsa-miR-548as-3p, hsa-miR-548d-3p, hsa-miR-548ac, hsa-miR-6747-3p, hsa-miR-6509-3p, hsa-miR-204-3p, hsa-miR-1292-5p, hsa-miR-6516-3p, hsa-miR-6749-3p, hsa-miR-19a-3p, hsa-miR-4646-5p, hsa-miR-548b-3p, hsa-miR-374c-5p, hsa-let-7a-5p, hsa-miR-1231, hsa-miR-221-3p, hsa-miR-3121-3p, hsa-miR-21-5p, hsa-miR-26b-5p, hsa-miR-324-3p, hsa-miR-4668-5p, hsa-miR-155-5p, hsa-miR-548v, hsa-miR-6781-3p, hsa-miR-27b-3p,
hsa-miR-130b-5p, hsa-miR-27a-3p, hsa-miR-548bb-3p, hsa-miR-4252, hsa-miR-655-3p, hsa-miR-548z, hsa-miR-4694-3p, hsa-miR-335-3p, hsa-miR-2682-3p, hsa-miR-6077, hsa-miR-222-3p, hsa-miR-4436b-5p, hsa-miR-7-1-3p, hsa-miR-615-3p, hsa-miR-500a-3p, hsa-miR-8059, hsa-miR-6819-3p, hsa-miR-5680, hsa-miR-196a-5p, hsa-miR-5196-3p, hsa-miR-6877-3p, hsa-miR-3125, hsa-miR-4667-3p, hsa-miR-139-5p, hsa-miR-4722-3p,
hsa-miR-187-5p, hsa-miR-4471, hsa-miR-30a-5p, hsa-miR-125b-5p, hsa-miR-1470, hsa-miR-4793-5p, hsa-miR-7-2-3p, hsa-miR-4469, hsa-miR-4769-3p, hsa-miR-335-5p, hsa-miR-3916, hsa-miR-6859-5p, hsa-miR-4288, hsa-miR-6727-3p, hsa-miR-6755-3p, hsa-miR-1468-5p, hsa-miR-632, hsa-let-7e-5p, hsa-miR-3124-3p, hsa-miR-6849-3p, hsa-miR-548h-3p, hsa-miR-3692-3p, hsa-miR-19b-3p
